Compound: ZEARALENONE
Species: Homo sapiens
Database: DSigDB
Evidence: PubChem bioassay activity

Targets (21):
- ALDH1A1 (aldehyde dehydrogenase 1 family member A1): Potency 14.1254 uM; Potency 14.9889 uM
- AR (androgen receptor): Ratio Potency (uM) 19.3989 uM; Potency 20.1579 uM; Potency 44.6684 uM; Potency 52.4733 uM
- ATAD5 (ATPase family AAA domain containing 5): Potency 20.5962 uM
- CFTR (CF transmembrane conductance regulator)
- CYP19A1 (cytochrome P450 family 19 subfamily A member 1): Potency 23.439 uM
- CYP2C19 (cytochrome P450 family 2 subfamily C member 19)
- CYP2C9 (cytochrome P450 family 2 subfamily C member 9)
- CYP3A4 (cytochrome P450 family 3 subfamily A member 4): Potency 0.3162 uM; Potency 0.3981 uM
- ESR1 (estrogen receptor 1): Potency 0.01 uM; Potency 0.0133 uM; Potency 0.0715 uM; Ratio Potency (uM) 0.127982 uM
- GSK3A (glycogen synthase kinase 3 alpha)
- GSK3B (glycogen synthase kinase 3 beta): EC50_uM 5.449 uM
- HPGD (15-hydroxyprostaglandin dehydrogenase): Potency 11.2202 uM; Potency 14.1254 uM
- HSP90AA1 (heat shock protein 90 alpha family class A member 1): IC50 2.402 uM
- HSPB1 (heat shock protein family B (small) member 1): Ratio Potency (uM) 14.0908 uM; Potency 14.2707 uM; Ratio Potency (uM) 15.4091 uM
- NR1H4 (nuclear receptor subfamily 1 group H member 4): Potency 35.4813 uM; Potency 39.8107 uM
- NR1I2 (nuclear receptor subfamily 1 group I member 2): Potency 11.2202 uM
- NR3C1 (nuclear receptor subfamily 3 group C member 1): Potency 44.6684 uM
- PPARG (peroxisome proliferator activated receptor gamma)
- PTK2B (protein tyrosine kinase 2 beta): IC50 6.922 uM
- RGS4 (regulator of G protein signaling 4)
- STK33 (serine/threonine kinase 33): EC50_uM 44.56 uM
